Organism: Homo sapiens
Source: miEAA, miRTarBase mature

microRNAs (53):
hsa-miR-101-3p, hsa-miR-106a-5p, hsa-miR-106b-5p, hsa-miR-1224-3p, hsa-miR-17-5p, hsa-miR-1827, hsa-miR-186-3p, hsa-miR-20a-5p, hsa-miR-20b-5p, hsa-miR-212-5p, hsa-miR-219b-3p, hsa-miR-25-5p, hsa-miR-302a-3p, hsa-miR-302b-3p, hsa-miR-302c-3p, hsa-miR-302d-3p, hsa-miR-302e, hsa-miR-302f, hsa-miR-372-3p, hsa-miR-373-3p, hsa-miR-377-5p, hsa-miR-4523, hsa-miR-455-3p, hsa-miR-4649-3p, hsa-miR-4722-5p,
hsa-miR-4731-5p, hsa-miR-4757-5p, hsa-miR-4768-3p, hsa-miR-5089-5p, hsa-miR-512-3p, hsa-miR-519d-3p, hsa-miR-520a-3p, hsa-miR-520b-3p, hsa-miR-520c-3p, hsa-miR-520d-3p, hsa-miR-520e-3p, hsa-miR-520g-3p, hsa-miR-520h, hsa-miR-526b-3p, hsa-miR-5589-5p, hsa-miR-6086, hsa-miR-619-5p, hsa-miR-6499-3p, hsa-miR-6506-5p, hsa-miR-6516-5p, hsa-miR-658, hsa-miR-6744-3p, hsa-miR-6808-5p, hsa-miR-6813-3p, hsa-miR-6878-3p,
hsa-miR-6893-5p, hsa-miR-93-5p, hsa-miR-940

microRNA set: CCDC125
